Organism: Mus musculus
Source: Alliance of Genome Resources disease annotations
Evidence codes: IEA electronic annotation

Associated genes (2):
- Vangl1 (VANGL planar cell polarity 1): implicated via orthology, IEA based on VANGL1 (Hsa)
- Zbtb16 (zinc finger and BTB domain containing 16): implicated via orthology, IEA based on Zbtb16 (Rno)

Disease: caudal regression syndrome
A physical disorder that is characterized by impairment of the development of the lower half of the body.
Identifier: DOID:0080700
Synonyms: agenesis of sacrum; caudal dysgenesis syndrome; caudal dysplasia sequence; caudal regression sequence; Hypoplasia of sacrum; Lumbosacral agenesis
Parent terms: is a physical disorder; is a meningocele; is a Multiple Abnormalities
